# tRNA-intron lyase activity

Organism: Candidozyma auris
Source: Gene Ontology annotations
Aspect: molecular function
Evidence codes: IEA electronic annotation

Catalysis of the reaction: pretRNA = a 3'-half-tRNA molecule with a 5'-OH end + a 5'-half-tRNA molecule with a 2',3'-cyclic phosphate end + an intron with a 2',3'-cyclic phosphate and a 5'-hydroxyl terminus.

Genes annotated directly (2):
- CJI97_003030: enables, IEA
- CJI97_001011: enables, IEA

Identifier: GO:0000213
Synonyms: tRNA-intron endonuclease activity; tRNA-intron endoribonuclease activity
Parent terms: is a RNA endonuclease activity; is a tRNA-specific ribonuclease activity; is a phosphorus-oxygen lyase activity
